Relations of Homo sapiens RGPD6 in curated interaction databases, through Pathway Commons

RGPD6 interacts with ABI2 (IntAct/BioGRID) [PMID 28514442, 33961781]; AKIRIN2 (IntAct/BioGRID) [PMID 28514442, 33961781]; ANAPC2 (BioGRID) [PMID 34079125]; ARF6 (BioGRID) [PMID 34079125]; ATG16L1 (BioGRID) [PMID 37689310]; B2M (IntAct/BioGRID) [PMID 28514442, 33961781]; BICD2 (BioGRID) [PMID 33961781]; BORCS6 (BioGRID) [PMID 34079125]; BTF3 (BioGRID) [PMID 33644029]; CCDC136 (IntAct/BioGRID) [PMID 28514442]; CCDC14 (BioGRID) [PMID 34079125]; CCDC74A (BioGRID) [PMID 33961781]; CCDC74B (BioGRID) [PMID 26186194, 33961781]; CCDC92 (BioGRID) [PMID 33961781]; CCT8L2 (BioGRID) [PMID 33961781]; CD81 (BioGRID) [PMID 23463506]; CENPS (BioGRID) [PMID 33961781]; CEP135 (BioGRID) [PMID 34079125]; CFAP184 (BioGRID) [PMID 33961781]; CIAO2A (BioGRID) [PMID 33961781]; CLEC11A (BioGRID) [PMID 26186194]; COIL (BioGRID) [PMID 34079125]; COMTD1 (IntAct/BioGRID) [PMID 26186194, 28514442, 33961781]; COP1 (BioGRID) [PMID 37689310]; CPNE4 (IntAct/BioGRID) [PMID 28514442, 33961781].
RGPD6 interacts with CRYBB3 (BioGRID) [PMID 33961781]; CTBP1 (IntAct) [PMID 35016035]; D2HGDH (BioGRID) [PMID 33961781]; DCTN2 (BioGRID) [PMID 34079125]; DCTN3 (BioGRID) [PMID 33961781]; DHFR (BioGRID) [PMID 33961781]; DISC1 (IntAct/BioGRID) [PMID 31413325, 33961781]; DNAJB8 (BioGRID) [PMID 33961781]; DUSP16 (BioGRID) [PMID 33961781]; EEF1AKMT3 (BioGRID) [PMID 33961781]; ESRP1 (IntAct/BioGRID) [PMID 28514442, 33961781]; EXOC3 (IntAct/BioGRID) [PMID 28514442, 33961781]; FAM136A (IntAct/BioGRID) [PMID 28514442, 33961781]; FGFR1OP2 (BioGRID) [PMID 33961781]; FHL2 (BioGRID) [PMID 33961781]; FKBP6 (BioGRID) [PMID 26186194]; GUSBP5 (BioGRID) [PMID 33961781]; HOOK2 (IntAct) [PMID 34882091]; HSPB8 (BioGRID) [PMID 33961781]; INSYN1 (BioGRID) [PMID 33961781]; KLC3 (BioGRID) [PMID 33961781]; KPNA2 (IntAct/BioGRID) [PMID 28514442, 33961781]; KRT19 (BioGRID) [PMID 34079125]; LGI1 (BioGRID) [PMID 33961781]; LMNA (BioGRID) [PMID 34079125].
RGPD6 interacts with LRRC59 (BioGRID) [PMID 34079125]; MAPRE1 (BioGRID) [PMID 35271311]; MCM2 (BioGRID) [PMID 25963833]; MED4 (BioGRID) [PMID 33961781]; MIA2 (IntAct/BioGRID) [PMID 28514442, 33961781]; MLF1 (BioGRID) [PMID 26186194]; MLLT10 (HPRD) [PMID 11774384]; MLLT6 (BioGRID) [PMID 33961781]; MME (BioGRID) [PMID 17342744]; NCAPH2 (IntAct/BioGRID) [PMID 28514442, 33961781]; NDC80 (BioGRID) [PMID 34079125]; NEK4 (IntAct/BioGRID) [PMID 25798074]; NEMP1 (IntAct/BioGRID) [PMID 28514442, 33961781]; NEURL4 (IntAct) [PMID 29426014]; NPAS1 (BioGRID) [PMID 33961781]; NPIPB6 (BioGRID) [PMID 33961781]; NPTX2 (BioGRID) [PMID 33961781]; NR2E1 (IntAct/BioGRID) [PMID 26186194, 28514442, 33961781]; NUP155 (BioGRID) [PMID 34079125]; NUP43 (BioGRID) [PMID 33961781]; NUP62 (BioGRID) [PMID 33961781]; NXF1 (IntAct/BioGRID) [PMID 28514442, 29395067, 33961781]; NXF2 (IntAct/BioGRID) [PMID 28514442, 33961781]; NXF2B (IntAct/BioGRID) [PMID 28514442, 33961781]; ODAD1 (BioGRID) [PMID 33961781].
RGPD6 interacts with ODAD3 (IntAct/BioGRID) [PMID 26186194, 28514442, 33961781]; PCM1 (BioGRID) [PMID 34079125]; PEX14 (BioGRID) [PMID 34079125]; PSMC5 (IntAct/BioGRID) [PMID 28514442, 33961781]; PSMD10 (BioGRID) [PMID 33961781]; PSMD13 (BioGRID) [PMID 33961781]; PSMD2 (BioGRID) [PMID 33961781]; PSMD7 (BioGRID) [PMID 26186194]; QKI (BioGRID) [PMID 33961781]; RAB5A (BioGRID) [PMID 34079125]; RAN (IntAct/BioGRID/HPRD) [PMID 11774384, 21988832, 28514442, 33961781]; RANGAP1 (BioGRID) [PMID 26344197]; RCC1 (IntAct/BioGRID) [PMID 26186194, 28514442, 33961781]; RET (BioGRID) [PMID 34079125]; RFXANK (BioGRID) [PMID 33961781]; RGPD1 (BioGRID) [PMID 33961781]; RGPD2 (BioGRID) [PMID 33961781]; RICTOR (BioGRID) [PMID 35973513]; RIPPLY3 (IntAct) [PMID 35914814]; RXRB (IntAct) [PMID 20195357]; S100A6 (BioGRID) [PMID 33961781]; SDF4 (BioGRID) [PMID 26186194]; SEC61B (BioGRID) [PMID 34079125]; SEPTIN10 (BioGRID) [PMID 34079125]; SIRT6 (IntAct/BioGRID) [PMID 28514442].
RGPD6 interacts with STIL (BioGRID) [PMID 34079125]; SYNE3 (BioGRID) [PMID 34079125]; TFPT (BioGRID) [PMID 33961781]; TMEM31 (BioGRID) [PMID 33961781]; TMPO (BioGRID) [PMID 34079125]; TNPO1 (BioGRID/HPRD) [PMID 12905863]; TRAF3IP1 (IntAct) [PMID 31413325]; TRAF3IP3 (IntAct/BioGRID) [PMID 28514442, 33961781]; TRIM25 (BioGRID) [PMID 29117863]; TRIM35 (BioGRID) [PMID 33961781]; TSKS (IntAct/BioGRID) [PMID 28514442, 33961781]; TSNAX (IntAct/BioGRID) [PMID 26186194, 28514442, 33961781]; UBXN6 (BioGRID) [PMID 33961781]; UCHL5 (IntAct/BioGRID) [PMID 26186194, 28514442, 33961781]; USP14 (IntAct/BioGRID) [PMID 19615732]; USP20 (IntAct/BioGRID) [PMID 19615732]; VASP (BioGRID) [PMID 34079125]; VPS28 (IntAct/BioGRID) [PMID 26186194, 28514442, 33961781]; YPEL3 (BioGRID) [PMID 33961781]; ZBTB46 (BioGRID) [PMID 26186194].